GO0060426 lung vasculature development
Mus musculus, miEAA, miRWalk GO mature

microRNAs (7):
mmu-miR-206-3p mmu-miR-17-5p mmu-miR-1a-3p mmu-miR-15a-5p mmu-miR-181b-5p mmu-miR-362-5p mmu-miR-301b-3p
